Organism: Mus musculus
Source: miEAA, GO Annotations indirect mature

microRNAs (38):
mmu-miR-129-5p mmu-miR-149-5p mmu-miR-1843a-3p mmu-miR-1896 mmu-miR-1897-5p mmu-miR-1b-5p mmu-miR-210-3p mmu-miR-297b-3p mmu-miR-298-5p mmu-miR-324-3p mmu-miR-329-3p mmu-miR-342-3p mmu-miR-362-3p mmu-miR-377-3p mmu-miR-466a-3p mmu-miR-466b-3p mmu-miR-466c-3p mmu-miR-466d-3p mmu-miR-466d-5p mmu-miR-466e-3p mmu-miR-466f mmu-miR-466f-3p mmu-miR-466h-5p mmu-miR-466i-3p mmu-miR-466i-5p
mmu-miR-466j mmu-miR-466k mmu-miR-466l-5p mmu-miR-466m-3p mmu-miR-466m-5p mmu-miR-466n-5p mmu-miR-466o-3p mmu-miR-466p-3p mmu-miR-467g mmu-miR-669m-5p mmu-miR-709 mmu-miR-710 mmu-miR-7b-5p

microRNA set: palmitoyl-CoA hydrolase activity (GO:0016290)
